# hepatocyte apoptotic process

Organism: Sus scrofa
Source: Gene Ontology annotations
Aspect: biological process
Evidence codes: IEA electronic annotation; ISS sequence or structural similarity

Any apoptotic process in a hepatocyte, the main structural component of the liver.

Genes annotated directly (3):
- ATF2 (activating transcription factor 2): involved in, IEA
- BID (BH3 interacting domain death agonist): involved in, ISS
- CASP6 (caspase 6): involved in, IEA

Identifier: GO:0097284
Parent terms: is a epithelial cell apoptotic process
